GO term: double-strand break repair
Species: Danio rerio
Database: Gene Ontology annotations
Description: The repair of double-strand breaks in DNA via homologous and nonhomologous mechanisms to reform a continuous DNA helix.
Identifier: GO:0006302
Parent terms: is a DNA repair
Child terms with annotated genes: double-strand break repair via homologous recombination (51); DNA double-strand break processing (7); double-strand break repair via nonhomologous end joining (16); double-strand break repair via single-strand annealing (4); mitochondrial double-strand break repair (1); double-strand break repair involved in meiotic recombination (2)
Aspect: biological process
Evidence codes: IBA biological aspect of ancestor; IEA electronic annotation; ISS sequence or structural similarity

Genes annotated directly (12):
- abraxas1 (abraxas 1, BRCA1 A complex subunit): involved in, ISS
- aplf (aprataxin and PNKP like factor): involved in, IEA; IBA
- babam1 (BRISC and BRCA1 A complex member 1): involved in, ISS; IBA
- babam2 (BRISC and BRCA1 A complex member 2): involved in, ISS; IBA
- prkdc (protein kinase, DNA-activated, catalytic subunit): involved in, IBA; IEA
- rad50 (RAD50 homolog, double strand break repair protein): involved in, IEA; IBA
- rnf168 (ring finger protein 168): involved in, IEA; ISS; IBA
- rnf8 (ring finger protein 8, E3 ubiquitin protein ligase): involved in, IEA; ISS; IBA
- tdp2b (tyrosyl-DNA phosphodiesterase 2b): involved in, ISS; IBA
- trip13 (thyroid hormone receptor interactor 13): involved in, ISS
- uimc1 (ubiquitin interaction motif containing 1): involved in, IEA; IBA
- vcp (valosin containing protein): involved in, ISS

Genes annotated directly: involved in, IBA (13):
- lig3 (DNA ligase 3)
- atm (ATM serine/threonine kinase)
- rnf169 (ring finger protein 169)
- mta1 (metastasis associated 1)
- actr8 (actin related protein 8)
- mpnd (MPN domain containing)
- parp1 (poly (ADP-ribose) polymerase 1)
- cdca5 (cell division cycle associated 5)
- brcc3 (BRCA1/BRCA2-containing complex, subunit 3)
- tdp2a (tyrosyl-DNA phosphodiesterase 2a)
- atr (ATR checkpoint kinase)
- parp2 (poly (ADP-ribose) polymerase 2)
- hpf1 (histone PARylation factor 1)

Genes annotated directly: involved in, IEA (7):
mre11a xrcc4 nbn smchd1 xrcc5 mus81 nhej1

Further genes annotated to more specific terms (62):
dclre1a ppp4cb rad51 rmi1 swi5 zfyve26 wdr48b pnkp prdm9 ppp4ca brca2 blm palb2 rad21b polb rbbp8 mcm3 rad51d mms22l dclre1b ap5s1 xrcc1 rad21a kat5b slx1b
cdc7 firrm smarcad1b rbbp8nl tp53bp1 dclre1c zswim7 rad54b recql rad54l xrcc6 nabp2 mcm2 mcm9 samhd1a tonsl rad52 nipblb mcm8 si:dkey-119f1.1 nabp1a swsap1 recql4 cdc45 fan1
smarcad1a gins4 nipbla polq helq smc5 meiob mcmdc2 nsmce1 xrcc2 sfr1 rpa1
